Relations of Homo sapiens NTN4 in MSigDB transcription factor motif sets, through Pathway Commons

NTN4 has its expression controlled by BACH1; BACH2; E4F1; FOXA1; FOXO4; JUN; MECOM; MYOD1; PAX4; SREBF1; TCF3.